FSCN1 (Homo sapiens): relations recorded in curated interaction databases

FSCN1 interacts with AAR2 (BioGRID) [PMID 28515276]; ABCD1 (BioGRID) [PMID 31298480]; ABCF3 (BioGRID) [PMID 31298480]; ABHD18 (BioGRID) [PMID 33961781]; ACE2 (BioGRID) [PMID 36057605]; ACTA1 (BioGRID/HPRD) [PMID 8999969]; ACTA2 (BioGRID) [PMID 22939629]; ACTC1 (HPRD) [PMID 12139639]; ACTR6 (IntAct) [PMID 17353931]; ADAR (BioGRID) [PMID 31298480]; ADI1 (BioGRID) [PMID 35831314]; AIFM1 (BioGRID) [PMID 22939629]; AIM2 (IntAct/BioGRID) [PMID 25665578]; AIMP1 (BioGRID) [PMID 31298480]; AK2 (BioGRID) [PMID 26344197]; ALDH1B1 (BioGRID) [PMID 31298480]; ALDH9A1 (BioGRID) [PMID 31298480]; ANLN (IntAct/BioGRID) [PMID 26496610]; AP1G1 (BioGRID) [PMID 31298480]; APRT (BioGRID) [PMID 31298480]; ARAF (BioGRID) [PMID 31298480]; ARF3 (BioGRID) [PMID 31298480]; ARF4 (BioGRID) [PMID 31298480]; ARL1 (BioGRID) [PMID 31298480]; ARMC12 (BioGRID) [PMID 30026490].
FSCN1 interacts with ARPC3 (BioGRID) [PMID 31298480]; ASS1 (BioGRID) [PMID 26344197]; ATF2 (IntAct/BioGRID) [PMID 22304920]; ATG16L1 (BioGRID) [PMID 37689310]; ATP5PO (BioGRID) [PMID 31298480]; BAG5 (BioGRID) [PMID 32850835]; BAP1 (BioGRID) [PMID 35446349]; BCAR1 (IntAct) [PMID 28007913]; BMI1 (IntAct) [PMID 34316702]; BRD4 (BioGRID) [PMID 31239290, 32416067]; BSG (BioGRID) [PMID 31298480]; BTRC (BioGRID) [PMID 37689310]; CACNA1A (BioGRID) [PMID 33961781]; CALM1 (IntAct) [PMID 18599451]; CAPN7 (BioGRID) [PMID 35831314]; CBLL1 (IntAct/BioGRID) [PMID 36266428]; CDH1 (BioGRID) [PMID 25468996]; CDK2 (BioGRID) [PMID 21319273]; CFLAR (IntAct) [PMID 17353931]; CFTR (IntAct/BioGRID) [PMID 26618866, 29924966]; CGAS (BioGRID) [PMID 30471916]; CHMP4C (BioGRID) [PMID 31586073]; CIAO1 (BioGRID) [PMID 37689310]; CIT (BioGRID) [PMID 31586073]; CLUAP1 (BioGRID) [PMID 29615496].
FSCN1 interacts with CNN2 (BioGRID) [PMID 22939629]; COASY (BioGRID) [PMID 31298480]; COLGALT1 (BioGRID) [PMID 31298480]; COTL1 (BioGRID) [PMID 26344197]; CRYZ (BioGRID) [PMID 26344197]; CTNNB1 (HPRD) [PMID 10026156]; DARS2 (BioGRID) [PMID 31298480]; DBN1 (IntAct/BioGRID) [PMID 26496610]; DCAF10 (BioGRID) [PMID 37689310]; DCAF4 (BioGRID) [PMID 37689310]; DERA (BioGRID) [PMID 31298480]; DET1 (BioGRID) [PMID 37689310]; DHX36 (BioGRID) [PMID 31298480]; DLD (BioGRID) [PMID 31298480]; DLST (IntAct/BioGRID) [PMID 29128334]; DNAAF5 (BioGRID) [PMID 31298480]; DNAJB9 (IntAct/BioGRID/HPRD) [PMID 16169070]; DNM2 (BioGRID) [PMID 31298480]; DSTN (BioGRID) [PMID 31298480]; E2F1 (IntAct) [PMID 34591642]; EED (BioGRID) [PMID 37689310]; EFTUD2 (BioGRID) [PMID 28515276]; EIF1B (IntAct) [PMID 17353931]; EIF6 (IntAct) [PMID 17353931]; ELF3 (IntAct) [PMID 17353931].
FSCN1 interacts with ELP1 (BioGRID) [PMID 31298480]; ELP3 (BioGRID) [PMID 31298480]; EMD (BioGRID) [PMID 31298480]; ENO2 (BioGRID) [PMID 31298480]; EPS8L2 (BioGRID) [PMID 31298480]; ERO1A (BioGRID) [PMID 31298480]; EZH2 (BioGRID) [PMID 27634302, 36517590]; FAF2 (BioGRID) [PMID 31298480]; FAN1 (IntAct) [PMID 20603015]; FANCD2 (IntAct) [PMID 20603015]; FANCG (IntAct) [PMID 20603015]; FANCI (IntAct) [PMID 20603015]; FBL (BioGRID) [PMID 31298480]; FBXO22 (BioGRID) [PMID 31298480]; FKBP8 (BioGRID) [PMID 31298480]; FLNA (IntAct/BioGRID) [PMID 26496610]; FN1 (IntAct/BioGRID) [PMID 19738201]; FTSJ1 (IntAct) [PMID 17353931]; FUBP1 (BioGRID) [PMID 26344197]; G3BP1 (BioGRID) [PMID 26777405]; GALE (BioGRID) [PMID 31298480]; GATA3 (IntAct/BioGRID) [PMID 34591612]; GCN1 (BioGRID) [PMID 31298480]; GH1 (IntAct) [PMID 17353931]; GLYR1 (BioGRID) [PMID 31298480].
FSCN1 interacts with GNAI3 (BioGRID) [PMID 31298480]; GNAS (IntAct/BioGRID) [PMID 17353931]; GNB2 (BioGRID) [PMID 37689310]; GNL2 (BioGRID) [PMID 31298480]; GNL3 (BioGRID) [PMID 31298480]; GRB2 (IntAct) [PMID 12577067]; GTPBP1 (BioGRID) [PMID 31298480]; GTPBP4 (BioGRID) [PMID 31298480]; H2BC21 (IntAct/BioGRID) [PMID 30021884]; HADH (BioGRID) [PMID 31298480]; HAGH (BioGRID) [PMID 35831314]; HDAC1 (BioGRID) [PMID 31298480]; HDAC6 (BioGRID) [PMID 35676659]; HLA-B (IntAct) [PMID 17353931]; HSPA1A (BioGRID) [PMID 33961781]; HSPA1B (BioGRID) [PMID 33961781]; HSPA5 (BioGRID) [PMID 36042349]; HSPA7 (BioGRID) [PMID 33961781]; IGF1R (IntAct) [PMID 34591642]; IMPA2 (BioGRID) [PMID 26344197, 31298480]; IPO4 (BioGRID) [PMID 31298480]; IPO8 (BioGRID) [PMID 31298480]; IQCB1 (IntAct/BioGRID) [PMID 21565611]; KIFBP (BioGRID) [PMID 31298480]; KPNB1 (IntAct) [PMID 20603015].
FSCN1 interacts with KRT73 (BioGRID) [PMID 31298480]; KYNU (BioGRID) [PMID 31298480]; L1TD1 (IntAct) [PMID 25702638]; LMAN2 (BioGRID) [PMID 31298480]; LMO7 (BioGRID) [PMID 31298480]; LOXL2 (BioGRID) [PMID 31409639]; LRRC40 (BioGRID) [PMID 31298480]; LRRK2 (IntAct) [PMID 31046837]; LTA4H (BioGRID) [PMID 31298480]; MAP2K2 (IntAct/BioGRID) [PMID 32707033]; MAPK7 (BioGRID) [PMID 23428871]; MAPK8IP2 (IntAct/BioGRID) [PMID 21900206]; MAPT (IntAct) [PMID 26402096, 35063084]; MARCKS (BioGRID) [PMID 31298480]; MCM2 (BioGRID) [PMID 25963833]; METTL14 (IntAct/BioGRID) [PMID 29507755]; MIF (BioGRID) [PMID 26344197]; MISP (BioGRID) [PMID 31298480]; MLH1 (IntAct) [PMID 20603015]; MMS19 (BioGRID) [PMID 31298480]; MRPS34 (BioGRID) [PMID 31298480]; MTCH2 (BioGRID) [PMID 31298480]; MYC (BioGRID) [PMID 29467282]; MYCBP2 (IntAct/BioGRID) [PMID 21653829]; MYO10 (IntAct/DIP) [PMID 18599451].
FSCN1 interacts with NDN (IntAct/BioGRID) [PMID 32529326]; NDUFA10 (BioGRID) [PMID 31298480]; NFKB2 (BioGRID) [PMID 31298480]; NGB (BioGRID) [PMID 31405213]; NGFR (BioGRID/HPRD) [PMID 12789270]; NOC2L (BioGRID) [PMID 31298480]; NOC3L (BioGRID) [PMID 31298480]; NR2C2 (BioGRID) [PMID 30463901]; NTRK1 (BioGRID) [PMID 25921289]; NUDCD2 (BioGRID) [PMID 32665550]; NUP43 (BioGRID) [PMID 37689310]; NUTM2F (IntAct) [PMID 35016035]; OXTR (IntAct/BioGRID) [PMID 28298427]; P4HA1 (BioGRID) [PMID 31298480]; PABPC4 (BioGRID) [PMID 31298480]; PAFAH1B2 (IntAct) [PMID 20360068]; PAK2 (BioGRID) [PMID 31298480]; PARP1 (BioGRID) [PMID 35013556]; PCBP1 (BioGRID) [PMID 26344197]; PCDH7 (BioGRID) [PMID 36762613]; PCNA (IntAct) [PMID 20603015]; PDE3A (BioGRID) [PMID 31298480]; PDS5A (BioGRID) [PMID 31298480]; PELP1 (BioGRID) [PMID 31298480]; PES1 (BioGRID) [PMID 31298480].
FSCN1 interacts with PIAS1 (BioGRID) [PMID 34537242]; PICALM (BioGRID) [PMID 31298480]; PIK3CA (IntAct) [PMID 34591642]; PIK3R4 (BioGRID) [PMID 31298480]; PKP3 (BioGRID) [PMID 31298480]; PLXNB3 (IntAct) [PMID 21706053]; PMS1 (IntAct) [PMID 20603015]; PMS2 (IntAct) [PMID 20603015]; PNPLA6 (BioGRID) [PMID 31298480]; PPP2CB (BioGRID) [PMID 31298480]; PRDX1 (BioGRID) [PMID 26344197]; PRDX2 (BioGRID) [PMID 26344197]; PRKAB1 (IntAct) [PMID 17353931]; PRKCA (BioGRID/HPRD) [PMID 14532112]; PRKCD (HPRD) [PMID 8999969]; PRKCE (IntAct/BioGRID) [PMID 31980649]; PRKN (BioGRID) [PMID 35256949, 35509820]; PRPF31 (BioGRID) [PMID 31298480]; PRPF4 (BioGRID) [PMID 31298480]; PSMA3 (BioGRID) [PMID 31298480]; PSMB4 (BioGRID) [PMID 31298480]; PSMB5 (BioGRID) [PMID 31298480]; PSME2 (BioGRID) [PMID 31298480]; PTEN (BioGRID) [PMID 31298480]; PTGR1 (BioGRID) [PMID 31298480].
FSCN1 interacts with RAB14 (BioGRID) [PMID 31298480]; RAB1A (IntAct/BioGRID/HPRD) [PMID 16169070]; RAB5A (BioGRID) [PMID 31298480]; RB1 (IntAct/BioGRID) [PMID 34591612]; RBBP7 (BioGRID) [PMID 37689310]; RFC1 (BioGRID) [PMID 31298480]; RFC3 (IntAct) [PMID 20603015]; RFC4 (IntAct/BioGRID) [PMID 20603015, 31298480]; RHEB (BioGRID) [PMID 31298480]; RHOF (BioGRID) [PMID 31871319]; RHOG (BioGRID) [PMID 31298480]; RHOV (BioGRID) [PMID 31871319]; RIPK4 (IntAct/BioGRID) [PMID 32707033]; RO60 (BioGRID) [PMID 31298480]; RPL23 (BioGRID) [PMID 31298480]; RPL24 (BioGRID) [PMID 31298480]; RPL27A (BioGRID) [PMID 31298480]; RPL36 (BioGRID) [PMID 31298480]; RPL38 (BioGRID) [PMID 31298480]; RPL5 (BioGRID) [PMID 31298480]; RPS27A (BioGRID) [PMID 31298480]; RSL1D1 (BioGRID) [PMID 31298480]; SAFB (BioGRID) [PMID 31298480]; SCFD1 (BioGRID) [PMID 31298480]; SEC63 (BioGRID) [PMID 33957083].
FSCN1 interacts with SEPTIN11 (BioGRID) [PMID 22939629]; SF3A1 (BioGRID) [PMID 31298480]; SGK1 (IntAct) [PMID 17353931]; SH3GL3 (IntAct/BioGRID) [PMID 31980649]; SIRT7 (BioGRID) [PMID 22586326]; SKIC2 (BioGRID) [PMID 31298480]; SLC1A5 (BioGRID) [PMID 31298480]; SLC25A11 (BioGRID) [PMID 31298480]; SLC25A6 (BioGRID) [PMID 31298480]; SMAP2 (BioGRID) [PMID 35831314]; SMURF1 (BioGRID) [PMID 27879315]; SNRNP40 (BioGRID) [PMID 37689310]; SNX2 (BioGRID) [PMID 31298480]; SPTLC1 (BioGRID) [PMID 31298480]; SRP72 (BioGRID) [PMID 31298480]; STAT3 (IntAct) [PMID 34591642]; SUZ12 (BioGRID) [PMID 27634302]; TECR (BioGRID) [PMID 31298480]; TES (BioGRID) [PMID 28378594]; TEX10 (BioGRID) [PMID 31298480]; TFE3 (IntAct) [PMID 17353931]; TKT (BioGRID) [PMID 26344197]; TMED10 (BioGRID) [PMID 31298480]; TMEM33 (BioGRID) [PMID 31298480]; TNIK (IntAct) [PMID 17353931].
FSCN1 interacts with TRAF6 (IntAct) [PMID 17353931]; TRIM25 (BioGRID) [PMID 29117863]; TRIM28 (BioGRID) [PMID 29955894]; TRIM37 (BioGRID) [PMID 33194618]; TRIM67 (BioGRID) [PMID 36215168]; TTLL12 (BioGRID) [PMID 31298480]; UBB (IntAct) [PMID 20603015]; UBE2N (BioGRID) [PMID 31298480]; UGP2 (BioGRID) [PMID 31298480]; USP10 (BioGRID) [PMID 31298480]; VAPB (BioGRID) [PMID 31298480]; VCAM1 (IntAct/BioGRID) [PMID 19738201, 22623428]; VDAC1 (IntAct) [PMID 17353931]; VDAC3 (BioGRID) [PMID 31298480]; VHL (IntAct/BioGRID) [PMID 17353931]; VPS26A (BioGRID) [PMID 31298480]; WDTC1 (BioGRID) [PMID 37689310]; WSB2 (BioGRID) [PMID 37689310]; YWHAE (IntAct) [PMID 20603015]; YWHAQ (BioGRID) [PMID 15161933]; YWHAZ (IntAct) [PMID 15161933, 20603015]; ZRANB1 (BioGRID) [PMID 35944360]; ZYX (BioGRID) [PMID 22939629].